Set: KEGG_MEDICUS_REFERENCE_ACTIVATION_OF_PRC2_2_BY_UBIQUITINATION_OF_H2AK119
Species: Homo sapiens
Database: MSigDB 2026.2.Hs, KEGG MEDICUS pathways
Description: Pathway Definition from KEGG: PRC1.1 -- (USP7+TRIM27) -- H2AK119+UB -> PRC2.2. Activation of PRC2.2 by ubiquitination of H2AK119. Pathway ID: N01586. Pathway type: Reference. Pathway class: nt06523 Epigenetic regulation by Polycomb complexes.
Exact source: N01586

Members (22):
AEBP2 BCOR BCORL1 EED EZH1 EZH2 H2AC1 H2AC4 JARID2 KDM2B PCGF1 RBBP4 RBBP7 RING1 RNF2 RYBP SKP1 SUZ12 TRIM27 UBB USP7 YAF2
